# familial episodic pain syndrome with predominantly lower limb involvement

Organism: Homo sapiens
Source: GenCC gene-disease validity submissions

Genes (1):
- SCN11A (sodium voltage-gated channel alpha subunit 11): strong (autosomal dominant, Labcorp Genetics (formerly Invitae)) PMID:24207120 PMID:26645915; supportive (autosomal dominant, Orphanet) PMID:24207120; definitive (autosomal dominant, G2P)

Identifier: MONDO:0014247
